GO term: mannan biosynthetic process
Species: Candida albicans SC5314
Database: Gene Ontology annotations
Description: The chemical reactions and pathways resulting in the formation of mannan, the main hemicellulose of soft (coniferous) wood, made up of D-mannose, D-glucose and D-galactose.
Identifier: GO:0046354
Synonyms: mannan anabolism; mannan biosynthesis; mannan formation; mannan synthesis
Parent terms: is a mannan metabolic process; is a cell wall polysaccharide biosynthetic process
Child terms with annotated genes: beta-1,2-oligomannoside biosynthetic process (2)
Aspect: biological process
Evidence codes: IBA biological aspect of ancestor; IEP expression pattern; IMP mutant phenotype

Genes annotated directly (7):
- HOS1 (histone deacetylase): acts upstream of or within, IEP PMID:40112660; IMP PMID:40112660
- MNN2 (Mnn2p): acts upstream of or within, IMP PMID:23633946 | involved in, IBA
- MNN21 (alpha-1,2-mannosyltransferase MNN2): acts upstream of or within, IMP PMID:23633946 | involved in, IBA
- MNN22 (Mnn22p): acts upstream of or within, IMP PMID:23633946 | involved in, IBA
- MNN23 (Mnn23p): acts upstream of or within, IMP PMID:23633946 | involved in, IBA
- MNN24 (Mnn24p): acts upstream of or within, IMP PMID:23633946 | involved in, IBA
- MNN26 (Mnn26p): acts upstream of or within, IMP PMID:23633946 | involved in, IBA

Further genes annotated to more specific terms (2):
BMT1, BMT3
